# oleoyl-CoA ligase activity

Organism: Candida parapsilosis CDC317
Source: Gene Ontology annotations
Aspect: molecular function
Evidence codes: IEA electronic annotation

Catalysis of the reaction: ATP + oleic acid + CoA = AMP + diphosphate + oleoyl-CoA.

Genes annotated directly (1):
- FAA4 (long-chain fatty acid-CoA ligase): enables, IEA

Identifier: GO:0090434
Synonyms: oleoyl-CoA synthetase activity
Parent terms: is a long-chain fatty acid-CoA ligase activity
